Sendai virus (strain Nagoya): curated Gene Ontology annotations
Source: UniProt-GOA
Evidence codes: IDA direct assay; ISS sequence or structural similarity

host cell cytoplasm (cellular component, GO:0030430)
- P/V/C (Protein C'): located in, ISS

symbiont-mediated suppression of host JAK-STAT cascade via inhibition of STAT1 activity (biological process, GO:0039563)
- P/V/C: involved in, ISS

symbiont-mediated suppression of host JAK-STAT cascade via inhibition of STAT2 activity (biological process, GO:0039564)
- P/V/C: involved in, IDA PMID:12610111
